Organism: Homo sapiens
Source: Probes & Drugs

Targets (23):
- MAPK1 (mitogen-activated protein kinase 1): biochemical pActivity 4.6
- BLM (BLM RecQ like helicase): biochemical pActivity 4.55
- USP2 (ubiquitin specific peptidase 2): biochemical pActivity 4.7
- KMT2A (lysine methyltransferase 2A): biochemical pActivity 4.95
- HTT (huntingtin): biochemical pActivity 5.3
- L3MBTL1 (L3MBTL histone methyl-lysine binding protein 1): biochemical pActivity 6.1
- THRB (thyroid hormone receptor beta): biochemical pActivity 4.47
- FBXO3 (F-box protein 3): biochemical pActivity 5.45
- POLB (DNA polymerase beta): biochemical pActivity 4.35
- KDM4E (lysine demethylase 4E): biochemical pActivity 4.95
- RORC (RAR related orphan receptor C): biochemical pActivity 4.8
- MEN1 (menin 1): biochemical pActivity 4.7
- MAPT (microtubule associated protein tau): biochemical pActivity 5.5
- ALOX12 (arachidonate 12-lipoxygenase, 12S type): biochemical pActivity 4.8
- HPGD (15-hydroxyprostaglandin dehydrogenase): biochemical pActivity 4.85
- GOPC (golgi associated PDZ and coiled-coil motif containing): biochemical pActivity 4.88
- ALDH1A1 (aldehyde dehydrogenase 1 family member A1): biochemical pActivity 4.4
- TGR: biochemical pActivity 4.35
- LMNA (lamin A/C): biochemical pActivity 4.8
- RECQL (RecQ like helicase): biochemical pActivity 4.45
- FFP: biochemical pActivity 4.95
- PTPN11 (protein tyrosine phosphatase non-receptor type 11): biochemical pActivity 5.6
- CFTR (CF transmembrane conductance regulator): biochemical pActivity 4.88

Compound: PD148411
